Organism: Escherichia coli K-12
Source: Gene Ontology annotations
Aspect: cellular component
Evidence codes: IBA biological aspect of ancestor; IDA direct assay; IEA electronic annotation; NAS non-traceable author statement

Genes annotated directly (8):
- holC: part of, NAS PMID:7574479
- dnaQ: part of, NAS PMID:7574479
- dnaE: part of, NAS PMID:7574479
- holA: part of, NAS PMID:7574479; IDA PMID:7768937; IEA; IBA
- holE: part of, NAS PMID:7574479
- dnaN (beta sliding clamp): part of, IDA PMID:3283127; NAS PMID:7574479; IEA
- holB: part of, NAS PMID:7574479; IDA PMID:7768937; IEA; IBA
- holD: part of, NAS PMID:7574479

Further genes annotated to more specific terms (1):
- DnaX-gamma

GO term: DNA polymerase III complex
The DNA polymerase III holoenzyme is a complex that contains 10 different types of subunits. These subunits are organized into 3 functionally essential sub-assemblies: the pol III core, the beta sliding clamp processivity factor and the clamp-loading complex. The pol III core carries out the polymerase and the 3'-5' exonuclease proofreading activities. The polymerase is tethered to the template via the sliding clamp processivity factor. The clamp-loading complex assembles the beta processivity factor onto the primer template and plays a central role in the organization and communication at the replication fork.
Identifier: GO:0009360
Synonyms: DNA polymerase III holoenzyme complex
Parent terms: is a DNA polymerase complex
Child terms with annotated genes: DNA polymerase III, clamp loader complex (5); DNA polymerase III, core complex (3)
